Organism: Homo sapiens
Source: Human Phenotype Ontology gene annotations

Genes with this phenotype in their diseases (5):
- TNFRSF11B (TNF receptor superfamily member 11b): juvenile Paget disease (OMIM:239000, occasional)
- HLA-A (major histocompatibility complex, class I, A): Birdshot chorioretinopathy (ORPHA:179, frequent)
- NMNAT1 (nicotinamide nucleotide adenylyltransferase 1): Leber congenital amaurosis 9 (OMIM:608553, 1/11)
- CFI (complement factor I): age related macular degeneration 13 (OMIM:615439)
- SH3BP2 (SH3 domain binding protein 2): cherubism (OMIM:118400)

Phenotype: Macular scar
Fibrous connective tissue consequent upon healing of a wound (i.e., a scar) located in the macula.
Identifier: HP:0200056
Synonyms: Macular scarring
Parent terms: is a Macular atrophy; is a Scarring
